Diamond-Blackfan anemia 12
Homo sapiens, Rat Genome Database disease ontology annotations

A Diamond-Blackfan anemia that has material basis in heterozygous mutation in the RPL15 gene on chromosome 3p24.2.

Identifier: DOID:0111882
Synonyms: DBA12; RPL15-RELATED CONDITION; RPL15-related Diamond-Blackfan anemia
Parent terms: is a autosomal dominant disease; is a Diamond-Blackfan anemia
Evidence codes: IAGP association of genotype and phenotype

Genes annotated directly (1):
- RPL15 (ribosomal protein L15): IAGP from OMIM
